GO term: delta-catenin binding
Species: Caenorhabditis elegans
Database: Gene Ontology annotations
Description: Binding to the delta subunit of the catenin complex.
Identifier: GO:0070097
Parent terms: is a protein binding
Aspect: molecular function
Evidence codes: IPI physical interaction

Genes annotated directly (1):
- hmr-1 (Cadherin-related hmr-1): enables, IPI with jac-1 PMID:12847081
